# ST3GAL4

Organism: Homo sapiens
Source: Enrichr library BioPlex 2017
Set type: proteins that physically interact with the named protein or belong to its complex
Resource: http://bioplex.hms.harvard.edu/

Genes (13):
IDS, DHFR2, CSGALNACT2, FAM3C, TBC1D15, AVP, OAF, MANEAL, PTCH1, LRFN3, CRP, PLAUR, C1GALT1C1
